Organism: Homo sapiens
Source: MSigDB 2026.2.Hs, GO molecular function

Members (35):
ARID1A, ARID2, ATRX, CECR2, CHD1, CHD1L, CHD2, CHD3, CHD4, CHD5, CHD6, CHD7, CHD8, DAXX, ERCC6, HELLS, HLTF, INO80, MORC2, MYD88, RAD54L2, RSF1, SMARCA1, SMARCA2, SMARCA4,
SMARCA5, SMARCAD1, SMARCB1, SMARCC1, SMARCC2, SMARCD1, SMARCD2, SMARCD3, SMARCE1, SRCAP

Gene set: GOMF_ATP_DEPENDENT_CHROMATIN_REMODELER_ACTIVITY
ATP-dependent chromatin remodeler activity
Exact source: GO:0140658
